microRNA set: membrane raft (GO:0045121)
Species: Homo sapiens
Database: miEAA, GO Annotations indirect mature

microRNAs (1557):
hsa-miR-203a-3p, hsa-miR-6795-3p, hsa-miR-516a-3p, hsa-let-7f-2-3p, hsa-miR-8054, hsa-miR-499b-5p, hsa-miR-7847-3p, hsa-miR-6745, hsa-miR-4418, hsa-miR-676-5p, hsa-miR-452-3p, hsa-miR-4703-3p, hsa-miR-4279, hsa-miR-146b-5p, hsa-miR-6787-3p, hsa-miR-4723-3p, hsa-miR-4283, hsa-miR-7845-5p, hsa-miR-767-5p, hsa-miR-519d-5p, hsa-miR-30a-3p, hsa-miR-4776-3p, hsa-miR-373-3p, hsa-miR-1250-5p, hsa-miR-2467-5p,
hsa-miR-4656, hsa-miR-1267, hsa-miR-98-3p, hsa-miR-8089, hsa-miR-651-3p, hsa-miR-642a-5p, hsa-miR-625-3p, hsa-miR-6859-5p, hsa-miR-5197-3p, hsa-miR-6126, hsa-miR-4804-3p, hsa-miR-7114-5p, hsa-miR-186-5p, hsa-miR-6513-3p, hsa-miR-2392, hsa-miR-221-3p, hsa-miR-6749-3p, hsa-miR-32-5p, hsa-miR-3664-3p, hsa-miR-6862-5p, hsa-miR-4674, hsa-miR-21-5p, hsa-miR-890, hsa-miR-4768-5p, hsa-miR-6871-5p,
hsa-miR-3652, hsa-miR-139-5p, hsa-miR-605-3p, hsa-miR-6740-5p, hsa-miR-7155-5p, hsa-miR-4277, hsa-miR-6891-3p, hsa-miR-4466, hsa-miR-490-3p, hsa-miR-130a-5p, hsa-miR-6877-3p, hsa-miR-7106-5p, hsa-miR-597-5p, hsa-miR-6511a-5p, hsa-miR-4711-3p, hsa-miR-4433a-5p, hsa-miR-122-5p, hsa-miR-6765-5p, hsa-miR-6776-5p, hsa-miR-6506-5p, hsa-miR-514b-5p, hsa-miR-548k, hsa-miR-520f-3p, hsa-miR-3156-5p, hsa-miR-4747-5p,
hsa-miR-454-5p, hsa-miR-548s, hsa-miR-378c, hsa-miR-520e-3p, hsa-miR-4802-3p, hsa-miR-214-5p, hsa-miR-302a-5p, hsa-miR-8071, hsa-miR-513b-5p, hsa-miR-548ah-3p, hsa-miR-4263, hsa-miR-625-5p, hsa-miR-4791, hsa-miR-6803-3p, hsa-miR-301b-3p, hsa-miR-548n, hsa-miR-1266-3p, hsa-miR-4269, hsa-miR-6133, hsa-miR-548an, hsa-miR-665, hsa-miR-548x-3p, hsa-miR-29b-3p, hsa-miR-515-5p, hsa-miR-6081,
hsa-miR-7154-3p, hsa-miR-6731-5p, hsa-miR-6844, hsa-miR-202-3p, hsa-miR-3666, hsa-miR-6891-5p, hsa-miR-6720-5p, hsa-miR-450a-2-3p, hsa-miR-3119, hsa-miR-489-3p, hsa-miR-1825, hsa-miR-629-5p, hsa-miR-7110-3p, hsa-miR-661, hsa-miR-644a, hsa-miR-4766-3p, hsa-miR-3152-5p, hsa-miR-4313, hsa-miR-512-5p, hsa-miR-548aj-5p, hsa-miR-4498, hsa-miR-3675-5p, hsa-miR-548f-3p, hsa-miR-6811-3p, hsa-miR-378d,
hsa-miR-140-3p, hsa-miR-20b-5p, hsa-miR-34b-3p, hsa-miR-548g-3p, hsa-miR-6752-3p, hsa-miR-3133, hsa-miR-151b, hsa-miR-3682-5p, hsa-miR-500b-3p, hsa-miR-6741-5p, hsa-miR-5186, hsa-miR-6829-3p, hsa-miR-885-5p, hsa-miR-548az-5p, hsa-miR-583, hsa-miR-218-2-3p, hsa-miR-610, hsa-miR-4646-3p, hsa-miR-484, hsa-miR-649, hsa-miR-10b-3p, hsa-miR-526b-3p, hsa-miR-7158-5p, hsa-miR-6773-3p, hsa-miR-664b-3p,
hsa-miR-6780a-3p, hsa-miR-125b-5p, hsa-miR-4757-5p, hsa-miR-545-5p, hsa-miR-1304-5p, hsa-miR-6721-5p, hsa-miR-6733-5p, hsa-miR-6836-3p, hsa-miR-4708-5p, hsa-miR-548ar-5p, hsa-miR-548au-5p, hsa-miR-378f, hsa-miR-4284, hsa-miR-1248, hsa-miR-135b-5p, hsa-miR-4653-3p, hsa-miR-101-5p, hsa-miR-3116, hsa-miR-6505-3p, hsa-miR-378e, hsa-miR-147a, hsa-miR-675-5p, hsa-miR-18b-3p, hsa-miR-6814-5p, hsa-miR-215-5p,
hsa-miR-6835-3p, hsa-miR-144-3p, hsa-miR-7703, hsa-miR-6755-3p, hsa-miR-133a-5p, hsa-miR-3714, hsa-miR-338-3p, hsa-miR-6860, hsa-miR-4486, hsa-miR-6882-3p, hsa-miR-135a-5p, hsa-miR-628-5p, hsa-miR-5087, hsa-miR-188-5p, hsa-miR-3120-5p, hsa-miR-4762-5p, hsa-miR-4657, hsa-miR-3164, hsa-miR-4770, hsa-miR-4667-5p, hsa-miR-374c-5p, hsa-miR-548ag, hsa-miR-95-5p, hsa-miR-6742-5p, hsa-miR-1306-5p,
hsa-miR-6746-5p, hsa-miR-4521, hsa-miR-4789-5p, hsa-miR-296-5p, hsa-miR-4504, hsa-miR-3913-3p, hsa-miR-6131, hsa-miR-6779-5p, hsa-miR-148b-3p, hsa-miR-8052, hsa-miR-4262, hsa-miR-6785-5p, hsa-miR-155-5p, hsa-miR-378i, hsa-miR-4509, hsa-miR-574-5p, hsa-miR-5008-3p, hsa-miR-6848-5p, hsa-miR-1290, hsa-miR-206, hsa-miR-33a-5p, hsa-miR-548v, hsa-miR-548x-5p, hsa-miR-889-5p, hsa-miR-504-5p,
hsa-miR-92a-2-5p, hsa-miR-26a-1-3p, hsa-miR-5702, hsa-miR-6754-3p, hsa-miR-512-3p, hsa-miR-4645-3p, hsa-miR-31-5p, hsa-miR-663a, hsa-miR-3152-3p, hsa-miR-3134, hsa-miR-4639-3p, hsa-miR-1208, hsa-miR-520h, hsa-miR-4785, hsa-miR-187-5p, hsa-miR-6821-3p, hsa-miR-214-3p, hsa-miR-205-5p, hsa-miR-6750-5p, hsa-miR-4670-3p, hsa-miR-3940-5p, hsa-miR-619-5p, hsa-miR-4302, hsa-miR-4635, hsa-miR-564,
hsa-miR-199a-3p, hsa-miR-509-5p, hsa-miR-1910-5p, hsa-miR-513c-5p, hsa-miR-148a-5p, hsa-miR-15a-5p, hsa-miR-8062, hsa-miR-632, hsa-miR-3183, hsa-miR-183-3p, hsa-miR-3667-3p, hsa-miR-1238-5p, hsa-miR-488-5p, hsa-miR-219b-3p, hsa-miR-4524a-5p, hsa-miR-6885-3p, hsa-miR-4325, hsa-miR-1260a, hsa-miR-373-5p, hsa-miR-6892-3p, hsa-miR-4296, hsa-miR-4271, hsa-miR-670-5p, hsa-miR-7851-3p, hsa-miR-192-3p,
hsa-miR-190a-5p, hsa-miR-520g-3p, hsa-miR-148a-3p, hsa-miR-7977, hsa-miR-3674, hsa-miR-608, hsa-miR-1251-3p, hsa-miR-1299, hsa-miR-335-5p, hsa-miR-92a-3p, hsa-miR-27a-5p, hsa-miR-3927-3p, hsa-miR-200b-3p, hsa-miR-6820-5p, hsa-miR-1193, hsa-miR-3162-3p, hsa-miR-450b-3p, hsa-miR-1908-5p, hsa-miR-4497, hsa-miR-6841-3p, hsa-miR-8083, hsa-miR-648, hsa-miR-320a-3p, hsa-miR-548ap-3p, hsa-miR-185-5p,
hsa-miR-1276, hsa-miR-4501, hsa-let-7b-3p, hsa-miR-19a-3p, hsa-miR-765, hsa-miR-4781-3p, hsa-miR-875-5p, hsa-miR-548ad-5p, hsa-miR-340-5p, hsa-miR-363-5p, hsa-miR-6790-3p, hsa-miR-130b-3p, hsa-miR-6847-3p, hsa-miR-1229-5p, hsa-miR-548ac, hsa-miR-4430, hsa-miR-6756-3p, hsa-miR-5007-5p, hsa-miR-5692a, hsa-miR-3123, hsa-miR-6797-3p, hsa-miR-103a-3p, hsa-miR-6833-3p, hsa-miR-3685, hsa-miR-6799-5p,
hsa-miR-6503-5p, hsa-miR-6870-5p, hsa-miR-130b-5p, hsa-miR-139-3p, hsa-miR-330-5p, hsa-miR-18a-5p, hsa-miR-30c-5p, hsa-miR-1185-2-3p, hsa-miR-545-3p, hsa-miR-495-3p, hsa-miR-548av-5p, hsa-miR-4326, hsa-miR-1343-3p, hsa-miR-5582-3p, hsa-miR-5699-3p, hsa-miR-4722-5p, hsa-miR-873-5p, hsa-miR-605-5p, hsa-miR-6882-5p, hsa-miR-128-1-5p, hsa-miR-3074-3p, hsa-miR-7161-5p, hsa-miR-5696, hsa-miR-5001-5p, hsa-miR-136-5p,
hsa-miR-3165, hsa-miR-506-5p, hsa-miR-4640-5p, hsa-miR-221-5p, hsa-miR-3973, hsa-miR-4540, hsa-miR-3668, hsa-miR-6800-3p, hsa-miR-6886-3p, hsa-miR-9-3p, hsa-miR-1287-5p, hsa-miR-553, hsa-miR-302e, hsa-miR-532-5p, hsa-miR-431-5p, hsa-miR-4422, hsa-miR-603, hsa-miR-423-5p, hsa-miR-1323, hsa-miR-5692c, hsa-miR-4529-5p, hsa-miR-889-3p, hsa-miR-370-5p, hsa-miR-132-3p, hsa-miR-6732-5p,
hsa-miR-548g-5p, hsa-miR-331-3p, hsa-miR-152-3p, hsa-miR-302c-3p, hsa-miR-510-3p, hsa-miR-3620-5p, hsa-miR-556-3p, hsa-miR-4251, hsa-miR-7162-3p, hsa-miR-382-5p, hsa-miR-4721, hsa-miR-7843-3p, hsa-miR-5695, hsa-miR-299-3p, hsa-miR-5787, hsa-miR-6770-5p, hsa-miR-762, hsa-miR-3191-3p, hsa-miR-4701-5p, hsa-miR-25-5p, hsa-miR-4756-3p, hsa-miR-211-5p, hsa-miR-615-3p, hsa-miR-4527, hsa-miR-20b-3p,
hsa-miR-4747-3p, hsa-miR-195-5p, hsa-miR-7113-3p, hsa-miR-98-5p, hsa-miR-6504-5p, hsa-miR-548as-3p, hsa-miR-122-3p, hsa-miR-4729, hsa-miR-4725-3p, hsa-miR-548w, hsa-miR-5585-5p, hsa-miR-3617-5p, hsa-miR-412-3p, hsa-miR-887-5p, hsa-miR-6757-5p, hsa-miR-7849-3p, hsa-miR-96-3p, hsa-miR-652-3p, hsa-miR-4307, hsa-miR-548c-5p, hsa-miR-3187-5p, hsa-miR-4652-3p, hsa-miR-4784, hsa-miR-6504-3p, hsa-miR-1587,
hsa-miR-183-5p, hsa-miR-3925-5p, hsa-miR-559, hsa-miR-3156-3p, hsa-miR-4680-5p, hsa-miR-501-3p, hsa-miR-15b-5p, hsa-miR-421, hsa-miR-4786-5p, hsa-miR-516b-5p, hsa-miR-1471, hsa-miR-6832-3p, hsa-miR-6796-3p, hsa-miR-1911-3p, hsa-miR-6880-3p, hsa-miR-6839-3p, hsa-miR-3150b-3p, hsa-miR-4257, hsa-miR-4267, hsa-miR-518f-3p, hsa-miR-944, hsa-miR-4778-3p, hsa-miR-6780b-5p, hsa-miR-296-3p, hsa-miR-6501-5p,
hsa-miR-379-5p, hsa-miR-16-5p, hsa-let-7e-5p, hsa-miR-769-5p, hsa-miR-4786-3p, hsa-miR-149-3p, hsa-miR-1288-5p, hsa-miR-4537, hsa-miR-6088, hsa-miR-9500, hsa-miR-1253, hsa-miR-3199, hsa-miR-2115-5p, hsa-miR-6893-3p, hsa-miR-522-3p, hsa-miR-548j-5p, hsa-miR-30e-5p, hsa-miR-6856-5p, hsa-miR-6128, hsa-miR-519c-3p, hsa-miR-185-3p, hsa-miR-548h-3p, hsa-miR-3529-5p, hsa-miR-4468, hsa-miR-500a-5p,
hsa-miR-6867-5p, hsa-miR-6883-3p, hsa-miR-6124, hsa-miR-4789-3p, hsa-miR-5010-3p, hsa-miR-29a-3p, hsa-miR-4309, hsa-miR-3121-3p, hsa-miR-143-3p, hsa-miR-4743-3p, hsa-miR-513a-5p, hsa-miR-6869-5p, hsa-miR-8074, hsa-miR-664b-5p, hsa-miR-4505, hsa-miR-6884-5p, hsa-miR-363-3p, hsa-miR-498-5p, hsa-miR-612, hsa-miR-500a-3p, hsa-miR-4516, hsa-miR-6129, hsa-miR-4484, hsa-miR-4709-3p, hsa-miR-486-3p,
hsa-miR-6715a-3p, hsa-miR-4755-3p, hsa-miR-3187-3p, hsa-miR-519a-5p, hsa-miR-6831-5p, hsa-miR-425-5p, hsa-miR-19a-5p, hsa-miR-4437, hsa-miR-1298-5p, hsa-miR-4272, hsa-miR-383-3p, hsa-miR-511-3p, hsa-miR-3908, hsa-miR-181b-5p, hsa-miR-6858-5p, hsa-miR-200a-3p, hsa-miR-1297, hsa-miR-30b-5p, hsa-let-7a-3p, hsa-miR-204-5p, hsa-miR-3074-5p, hsa-miR-584-3p, hsa-miR-184, hsa-miR-1909-3p, hsa-miR-19b-2-5p,
hsa-miR-7153-3p, hsa-miR-4743-5p, hsa-miR-8082, hsa-miR-4288, hsa-miR-561-3p, hsa-miR-7150, hsa-miR-3167, hsa-miR-6883-5p, hsa-miR-6778-3p, hsa-miR-876-5p, hsa-miR-3176, hsa-miR-766-3p, hsa-miR-744-3p, hsa-miR-30d-3p, hsa-miR-548d-5p, hsa-miR-4444, hsa-miR-582-5p, hsa-miR-2467-3p, hsa-miR-7110-5p, hsa-miR-4732-5p, hsa-miR-6866-3p, hsa-miR-877-5p, hsa-miR-3529-3p, hsa-miR-2682-5p, hsa-miR-494-3p,
hsa-miR-19b-1-5p, hsa-miR-4709-5p, hsa-miR-9-5p, hsa-miR-487a-3p, hsa-miR-106b-5p, hsa-miR-4298, hsa-miR-3960, hsa-miR-4691-5p, hsa-miR-4797-5p, hsa-miR-6751-5p, hsa-miR-92b-5p, hsa-miR-16-1-3p, hsa-miR-651-5p, hsa-miR-6789-3p, hsa-miR-1262, hsa-miR-3928-5p, hsa-miR-384, hsa-miR-548m, hsa-miR-6791-3p, hsa-miR-6079, hsa-miR-4638-3p, hsa-miR-3675-3p, hsa-miR-29b-2-5p, hsa-miR-4716-3p, hsa-miR-4693-3p,
hsa-miR-325, hsa-miR-8065, hsa-miR-4428, hsa-miR-374b-5p, hsa-miR-548u, hsa-miR-5701, hsa-miR-595, hsa-miR-641, hsa-miR-4667-3p, hsa-miR-664a-3p, hsa-miR-1200, hsa-miR-769-3p, hsa-miR-371a-3p, hsa-let-7g-3p, hsa-miR-4668-5p, hsa-miR-342-3p, hsa-miR-6892-5p, hsa-miR-4308, hsa-miR-4433b-3p, hsa-miR-6823-5p, hsa-miR-627-3p, hsa-miR-4477a, hsa-miR-4294, hsa-miR-485-5p, hsa-miR-6730-5p,
hsa-miR-5192, hsa-miR-7973, hsa-miR-578, hsa-miR-1-3p, hsa-miR-5003-5p, hsa-miR-26a-5p, hsa-miR-4684-5p, hsa-miR-6885-5p, hsa-let-7a-5p, hsa-let-7a-2-3p, hsa-miR-374a-5p, hsa-miR-4698, hsa-miR-6859-3p, hsa-miR-1910-3p, hsa-miR-5189-5p, hsa-miR-519b-5p, hsa-let-7c-5p, hsa-miR-1233-3p, hsa-miR-548t-5p, hsa-miR-6803-5p, hsa-miR-16-2-3p, hsa-miR-519b-3p, hsa-miR-194-3p, hsa-miR-3064-5p, hsa-miR-5002-5p,
hsa-miR-6516-3p, hsa-miR-7157-3p, hsa-miR-6878-3p, hsa-miR-6879-3p, hsa-miR-2113, hsa-miR-6747-3p, hsa-miR-937-5p, hsa-miR-548ae-5p, hsa-miR-5009-3p, hsa-miR-4752, hsa-miR-3924, hsa-miR-3942-5p, hsa-miR-568, hsa-miR-4305, hsa-miR-199a-5p, hsa-miR-556-5p, hsa-miR-576-5p, hsa-miR-548b-3p, hsa-miR-34c-3p, hsa-miR-219a-2-3p, hsa-miR-4319, hsa-miR-519a-3p, hsa-miR-1252-5p, hsa-miR-548ay-5p, hsa-miR-4649-5p,
hsa-miR-548am-3p, hsa-miR-5697, hsa-miR-194-5p, hsa-miR-375-3p, hsa-miR-7704, hsa-miR-4774-3p, hsa-miR-1256, hsa-miR-3911, hsa-miR-3135b, hsa-miR-4694-3p, hsa-miR-6774-5p, hsa-miR-3665, hsa-miR-4524b-5p, hsa-miR-4720-3p, hsa-miR-449b-3p, hsa-miR-204-3p, hsa-miR-501-5p, hsa-miR-4659a-3p, hsa-miR-4295, hsa-miR-497-5p, hsa-miR-548ah-5p, hsa-miR-4329, hsa-miR-4731-3p, hsa-miR-155-3p, hsa-miR-4481,
hsa-miR-6516-5p, hsa-miR-1225-3p, hsa-miR-8055, hsa-miR-8064, hsa-miR-875-3p, hsa-miR-548i, hsa-miR-4524b-3p, hsa-miR-4485-5p, hsa-miR-3929, hsa-miR-1183, hsa-miR-1470, hsa-miR-4265, hsa-miR-548ba, hsa-miR-6887-3p, hsa-miR-452-5p, hsa-miR-1304-3p, hsa-miR-508-5p, hsa-miR-6785-3p, hsa-miR-6798-3p, hsa-miR-6736-5p, hsa-miR-1972, hsa-miR-197-5p, hsa-miR-3191-5p, hsa-miR-4492, hsa-miR-93-5p,
hsa-miR-548aq-5p, hsa-miR-2276-3p, hsa-miR-6791-5p, hsa-miR-4715-3p, hsa-miR-23a-3p, hsa-miR-548e-3p, hsa-miR-8485, hsa-miR-6848-3p, hsa-miR-6810-5p, hsa-miR-8079, hsa-miR-30d-5p, hsa-miR-6808-5p, hsa-miR-6499-5p, hsa-miR-141-3p, hsa-miR-671-5p, hsa-miR-4731-5p, hsa-miR-1302, hsa-miR-588, hsa-miR-6134, hsa-miR-1226-3p, hsa-miR-5195-3p, hsa-miR-6722-5p, hsa-miR-5581-5p, hsa-miR-190b-5p, hsa-miR-323b-3p,
hsa-miR-6508-3p, hsa-miR-4717-5p, hsa-miR-4755-5p, hsa-miR-5588-5p, hsa-miR-6072, hsa-miR-4722-3p, hsa-miR-7855-5p, hsa-miR-8085, hsa-miR-3941, hsa-miR-369-3p, hsa-miR-27b-5p, hsa-miR-5683, hsa-miR-668-3p, hsa-miR-4322, hsa-miR-635, hsa-miR-6737-3p, hsa-miR-133b, hsa-miR-4689, hsa-miR-150-5p, hsa-miR-302b-5p, hsa-miR-4454, hsa-miR-6819-3p, hsa-miR-6833-5p, hsa-miR-4433b-5p, hsa-miR-3192-3p,
hsa-miR-329-3p, hsa-miR-4531, hsa-miR-345-3p, hsa-miR-4782-5p, hsa-miR-5004-3p, hsa-miR-4435, hsa-miR-3620-3p, hsa-miR-6735-3p, hsa-miR-2355-3p, hsa-miR-4742-3p, hsa-miR-3189-5p, hsa-miR-764, hsa-miR-6887-5p, hsa-miR-4767, hsa-miR-548o-3p, hsa-miR-3140-3p, hsa-miR-548j-3p, hsa-miR-25-3p, hsa-miR-138-2-3p, hsa-miR-6843-3p, hsa-miR-6784-5p, hsa-miR-1915-3p, hsa-miR-4438, hsa-miR-5587-3p, hsa-miR-3916,
hsa-miR-5584-5p, hsa-miR-3611, hsa-miR-4472, hsa-miR-5579-3p, hsa-miR-142-5p, hsa-miR-122b-5p, hsa-miR-6793-3p, hsa-miR-6772-5p, hsa-miR-1231, hsa-miR-1233-5p, hsa-miR-548ao-5p, hsa-miR-6731-3p, hsa-miR-100-3p, hsa-miR-211-3p, hsa-miR-1207-5p, hsa-miR-212-5p, hsa-miR-3922-3p, hsa-miR-4710, hsa-miR-6894-5p, hsa-miR-6845-3p, hsa-miR-630, hsa-miR-3977, hsa-miR-3609, hsa-miR-655-3p, hsa-miR-4312,
hsa-miR-3622b-5p, hsa-miR-5699-5p, hsa-miR-96-5p, hsa-miR-371a-5p, hsa-miR-4640-3p, hsa-miR-548d-3p, hsa-miR-548ax, hsa-miR-4744, hsa-miR-942-5p, hsa-miR-638, hsa-miR-4745-5p, hsa-miR-379-3p, hsa-miR-6074, hsa-miR-3140-5p, hsa-miR-7843-5p, hsa-miR-128-3p, hsa-miR-146a-3p, hsa-miR-449b-5p, hsa-miR-4673, hsa-miR-1321, hsa-miR-2114-5p, hsa-miR-6878-5p, hsa-miR-4286, hsa-miR-5693, hsa-miR-3190-3p,
hsa-miR-6890-3p, hsa-miR-548c-3p, hsa-miR-193a-3p, hsa-miR-6076, hsa-miR-542-3p, hsa-miR-5680, hsa-miR-548az-3p, hsa-miR-1283, hsa-miR-6769b-3p, hsa-miR-3915, hsa-miR-592, hsa-miR-4645-5p, hsa-miR-526b-5p, hsa-miR-4292, hsa-miR-338-5p, hsa-miR-3938, hsa-miR-6893-5p, hsa-miR-3691-3p, hsa-miR-4274, hsa-miR-4733-5p, hsa-miR-548at-5p, hsa-miR-153-5p, hsa-miR-26a-2-3p, hsa-miR-6764-5p, hsa-miR-1277-5p,
hsa-miR-5681a, hsa-miR-455-3p, hsa-miR-4511, hsa-miR-6852-3p, hsa-miR-4327, hsa-miR-3120-3p, hsa-miR-7108-3p, hsa-miR-6132, hsa-miR-92b-3p, hsa-miR-7162-5p, hsa-miR-4470, hsa-miR-6165, hsa-miR-6514-3p, hsa-miR-4493, hsa-miR-1915-5p, hsa-miR-526a-5p, hsa-miR-548t-3p, hsa-miR-362-3p, hsa-miR-27b-3p, hsa-miR-4421, hsa-miR-186-3p, hsa-miR-6761-5p, hsa-miR-8068, hsa-miR-5692b, hsa-miR-4781-5p,
hsa-miR-522-5p, hsa-miR-505-3p, hsa-miR-208a-5p, hsa-miR-3688-3p, hsa-miR-3919, hsa-miR-4485-3p, hsa-miR-105-5p, hsa-miR-6502-3p, hsa-miR-4489, hsa-miR-4751, hsa-miR-6127, hsa-miR-548av-3p, hsa-miR-4671-3p, hsa-miR-4539, hsa-miR-6801-3p, hsa-miR-301a-3p, hsa-miR-4446-3p, hsa-miR-4787-5p, hsa-miR-4502, hsa-miR-1273h-5p, hsa-miR-1185-1-3p, hsa-miR-6715b-5p, hsa-miR-548ap-5p, hsa-miR-1324, hsa-miR-8063,
hsa-miR-518e-5p, hsa-miR-4533, hsa-miR-1260b, hsa-miR-6795-5p, hsa-miR-7705, hsa-miR-3130-3p, hsa-miR-515-3p, hsa-miR-3190-5p, hsa-miR-6867-3p, hsa-let-7b-5p, hsa-miR-193b-5p, hsa-miR-4724-5p, hsa-miR-1-5p, hsa-miR-6840-3p, hsa-miR-4648, hsa-miR-6735-5p, hsa-miR-6729-5p, hsa-miR-7159-5p, hsa-miR-6766-5p, hsa-miR-6794-5p, hsa-miR-188-3p, hsa-miR-4643, hsa-miR-708-3p, hsa-miR-3148, hsa-miR-4701-3p,
hsa-miR-518b, hsa-miR-938, hsa-miR-6828-5p, hsa-miR-133a-3p, hsa-miR-4524a-3p, hsa-miR-518a-5p, hsa-miR-1261, hsa-miR-518f-5p, hsa-miR-5706, hsa-miR-129-5p, hsa-miR-3137, hsa-miR-670-3p, hsa-miR-548ai, hsa-miR-1249-5p, hsa-miR-7852-3p, hsa-miR-1227-3p, hsa-miR-6786-5p, hsa-let-7f-1-3p, hsa-miR-4455, hsa-miR-15a-3p, hsa-miR-381-3p, hsa-miR-4306, hsa-miR-8057, hsa-miR-502-5p, hsa-miR-7109-5p,
hsa-miR-4517, hsa-miR-3200-3p, hsa-miR-5580-5p, hsa-miR-4801, hsa-miR-6742-3p, hsa-miR-222-5p, hsa-miR-328-5p, hsa-miR-548l, hsa-miR-5580-3p, hsa-miR-6777-3p, hsa-miR-4316, hsa-miR-4750-3p, hsa-miR-6854-5p, hsa-miR-4714-3p, hsa-miR-215-3p, hsa-miR-6788-5p, hsa-miR-23b-5p, hsa-miR-191-5p, hsa-miR-6810-3p, hsa-miR-7106-3p, hsa-miR-6846-5p, hsa-miR-617, hsa-miR-4748, hsa-miR-378g, hsa-miR-302f,
hsa-miR-34b-5p, hsa-miR-4697-3p, hsa-miR-3978, hsa-miR-520c-3p, hsa-miR-6776-3p, hsa-miR-4738-5p, hsa-miR-532-3p, hsa-miR-451b, hsa-miR-3157-3p, hsa-miR-382-3p, hsa-miR-125a-3p, hsa-miR-376a-3p, hsa-miR-193b-3p, hsa-miR-196b-5p, hsa-miR-758-5p, hsa-miR-6818-5p, hsa-miR-548ab, hsa-miR-940, hsa-miR-6888-3p, hsa-miR-3689c, hsa-miR-23b-3p, hsa-let-7g-5p, hsa-miR-6130, hsa-miR-30c-1-3p, hsa-miR-544a,
hsa-miR-126-3p, hsa-miR-361-3p, hsa-miR-202-5p, hsa-miR-4500, hsa-miR-302d-3p, hsa-miR-6758-5p, hsa-miR-4707-3p, hsa-miR-7975, hsa-miR-1827, hsa-miR-212-3p, hsa-miR-4303, hsa-miR-4683, hsa-miR-107, hsa-miR-365a-5p, hsa-miR-503-5p, hsa-miR-550b-2-5p, hsa-miR-26b-5p, hsa-miR-4794, hsa-miR-3677-5p, hsa-miR-1245a, hsa-miR-6805-5p, hsa-miR-520c-5p, hsa-miR-1184, hsa-miR-1224-3p, hsa-miR-182-3p,
hsa-miR-570-3p, hsa-miR-6508-5p, hsa-miR-574-3p, hsa-miR-548f-5p, hsa-miR-5698, hsa-miR-6842-5p, hsa-miR-4423-5p, hsa-miR-143-5p, hsa-miR-5703, hsa-miR-181a-2-3p, hsa-miR-548aq-3p, hsa-miR-367-5p, hsa-miR-22-3p, hsa-miR-1270, hsa-miR-4433a-3p, hsa-miR-3185, hsa-miR-5590-3p, hsa-miR-378h, hsa-miR-5089-5p, hsa-miR-6855-5p, hsa-miR-3612, hsa-miR-6880-5p, hsa-miR-548b-5p, hsa-miR-4324, hsa-miR-4287,
hsa-miR-4330, hsa-miR-6739-5p, hsa-miR-4760-3p, hsa-miR-519e-5p, hsa-miR-676-3p, hsa-miR-7160-5p, hsa-miR-6827-3p, hsa-miR-2682-3p, hsa-miR-376c-3p, hsa-miR-200c-3p, hsa-miR-2861, hsa-miR-506-3p, hsa-miR-4720-5p, hsa-miR-30e-3p, hsa-miR-519d-3p, hsa-miR-6759-3p, hsa-miR-6851-5p, hsa-miR-146a-5p, hsa-miR-5088-3p, hsa-miR-1224-5p, hsa-miR-580-3p, hsa-miR-4661-5p, hsa-miR-6758-3p, hsa-miR-5000-5p, hsa-miR-10a-5p,
hsa-miR-2110, hsa-miR-874-3p, hsa-miR-4692, hsa-miR-7158-3p, hsa-miR-544b, hsa-miR-4458, hsa-miR-551b-5p, hsa-miR-6820-3p, hsa-miR-6086, hsa-miR-4281, hsa-miR-6507-3p, hsa-miR-548aa, hsa-miR-30b-3p, hsa-miR-2681-5p, hsa-miR-93-3p, hsa-miR-377-3p, hsa-miR-3163, hsa-miR-6780a-5p, hsa-miR-1289, hsa-miR-6752-5p, hsa-miR-27a-3p, hsa-miR-548h-5p, hsa-miR-370-3p, hsa-miR-4700-5p, hsa-miR-29c-3p,
hsa-miR-4650-3p, hsa-miR-4719, hsa-miR-34a-5p, hsa-miR-6822-5p, hsa-miR-4703-5p, hsa-miR-195-3p, hsa-miR-891a-3p, hsa-miR-744-5p, hsa-miR-548ad-3p, hsa-miR-3646, hsa-miR-1285-3p, hsa-miR-19b-3p, hsa-miR-199b-5p, hsa-miR-6849-3p, hsa-miR-6826-3p, hsa-miR-300, hsa-miR-6509-3p, hsa-miR-4507, hsa-miR-6763-5p, hsa-miR-6089, hsa-miR-892a, hsa-miR-6853-3p, hsa-miR-5571-5p, hsa-miR-640, hsa-miR-4695-5p,
hsa-miR-4473, hsa-miR-4790-3p, hsa-miR-5589-3p, hsa-miR-1185-5p, hsa-miR-6797-5p, hsa-miR-3124-3p, hsa-miR-3144-3p, hsa-miR-4714-5p, hsa-miR-137-3p, hsa-miR-302a-3p, hsa-miR-10b-5p, hsa-miR-1238-3p, hsa-miR-329-5p, hsa-miR-3171, hsa-miR-4514, hsa-miR-7111-3p, hsa-miR-448, hsa-miR-4733-3p, hsa-miR-3118, hsa-let-7f-5p, hsa-miR-4779, hsa-miR-23c, hsa-miR-3178, hsa-miR-504-3p, hsa-miR-488-3p,
hsa-miR-1228-5p, hsa-miR-660-3p, hsa-miR-4685-3p, hsa-miR-1343-5p, hsa-miR-511-5p, hsa-miR-3689a-3p, hsa-miR-8070, hsa-miR-6781-3p, hsa-miR-4649-3p, hsa-miR-33b-3p, hsa-miR-190a-3p, hsa-miR-552-3p, hsa-miR-1250-3p, hsa-miR-548ar-3p, hsa-miR-6512-3p, hsa-miR-646, hsa-miR-128-2-5p, hsa-miR-4270, hsa-miR-3910, hsa-miR-5006-3p, hsa-miR-516b-3p, hsa-miR-4778-5p, hsa-miR-181c-5p, hsa-miR-606, hsa-miR-6499-3p,
hsa-miR-3195, hsa-miR-5197-5p, hsa-miR-548y, hsa-miR-523-5p, hsa-miR-134-3p, hsa-miR-4311, hsa-miR-4478, hsa-miR-450a-1-3p, hsa-miR-1205, hsa-miR-218-5p, hsa-miR-5092, hsa-miR-4668-3p, hsa-miR-548a-3p, hsa-miR-6783-5p, hsa-miR-3127-3p, hsa-miR-4706, hsa-miR-615-5p, hsa-miR-3179, hsa-miR-4436b-3p, hsa-miR-367-3p, hsa-miR-3692-5p, hsa-miR-24-3p, hsa-miR-154-5p, hsa-miR-3141, hsa-miR-346,
hsa-miR-4777-5p, hsa-miR-6809-3p, hsa-miR-656-3p, hsa-miR-4290, hsa-miR-6771-3p, hsa-miR-2276-5p, hsa-miR-4266, hsa-miR-642b-5p, hsa-miR-4441, hsa-miR-570-5p, hsa-miR-340-3p, hsa-miR-548at-3p, hsa-miR-891b, hsa-miR-4775, hsa-miR-203b-3p, hsa-miR-4496, hsa-miR-7856-5p, hsa-miR-8073, hsa-miR-4480, hsa-miR-616-5p, hsa-miR-548am-5p, hsa-miR-631, hsa-miR-365b-5p, hsa-miR-7153-5p, hsa-miR-8067,
hsa-miR-514b-3p, hsa-miR-3650, hsa-miR-4477b, hsa-miR-616-3p, hsa-miR-3662, hsa-miR-223-5p, hsa-miR-6806-3p, hsa-miR-140-5p, hsa-miR-4713-3p, hsa-miR-4464, hsa-miR-380-3p, hsa-miR-514a-3p, hsa-miR-596, hsa-miR-3613-3p, hsa-miR-892c-5p, hsa-miR-3173-3p, hsa-miR-3153, hsa-miR-326, hsa-miR-4467, hsa-miR-3198, hsa-miR-3149, hsa-miR-182-5p, hsa-miR-633, hsa-miR-3926, hsa-miR-4297,
hsa-miR-520d-3p, hsa-miR-6734-3p, hsa-miR-3175, hsa-miR-335-3p, hsa-miR-466, hsa-miR-593-5p, hsa-miR-339-5p, hsa-miR-3922-5p, hsa-miR-223-3p, hsa-miR-4318, hsa-miR-939-5p, hsa-miR-3678-3p, hsa-miR-576-3p, hsa-miR-7-5p, hsa-miR-324-3p, hsa-miR-509-3-5p, hsa-miR-6832-5p, hsa-miR-6838-3p, hsa-miR-3200-5p, hsa-miR-4465, hsa-miR-6783-3p, hsa-miR-8087, hsa-miR-378b, hsa-miR-34c-5p, hsa-let-7i-5p,
hsa-miR-924, hsa-miR-3913-5p, hsa-miR-3681-3p, hsa-miR-6830-3p, hsa-miR-4469, hsa-miR-4423-3p, hsa-miR-4510, hsa-miR-4278, hsa-miR-3605-5p, hsa-miR-141-5p, hsa-miR-1271-5p, hsa-miR-6778-5p, hsa-miR-23a-5p, hsa-miR-1303, hsa-miR-302d-5p, hsa-miR-4758-3p, hsa-miR-6807-5p, hsa-miR-6806-5p, hsa-miR-508-3p, hsa-miR-6812-3p, hsa-miR-5704, hsa-miR-525-5p, hsa-miR-4726-5p, hsa-miR-422a, hsa-miR-548o-5p,
hsa-miR-216a-3p, hsa-miR-548a-5p, hsa-miR-935, hsa-miR-542-5p, hsa-miR-6875-3p, hsa-miR-548ay-3p, hsa-miR-100-5p, hsa-miR-5694, hsa-miR-142-3p, hsa-miR-410-3p, hsa-miR-6809-5p, hsa-miR-4495, hsa-miR-3186-5p, hsa-miR-6754-5p, hsa-miR-28-5p, hsa-miR-101-3p, hsa-miR-3157-5p, hsa-miR-3160-5p, hsa-miR-17-3p, hsa-miR-520a-3p, hsa-miR-374b-3p, hsa-miR-548q, hsa-miR-491-5p, hsa-miR-6842-3p, hsa-miR-548aw,
hsa-miR-411-3p, hsa-miR-219a-5p, hsa-miR-548e-5p, hsa-miR-3934-5p, hsa-miR-6083, hsa-miR-136-3p, hsa-miR-222-3p, hsa-miR-502-3p, hsa-miR-3064-3p, hsa-miR-30c-2-3p, hsa-miR-4646-5p, hsa-miR-4447, hsa-miR-33a-3p, hsa-miR-766-5p, hsa-miR-6739-3p, hsa-miR-2052, hsa-miR-4651, hsa-miR-6872-3p, hsa-miR-7156-3p, hsa-miR-6792-5p, hsa-miR-548z, hsa-miR-4728-5p, hsa-miR-429, hsa-miR-3686, hsa-miR-3065-5p,
hsa-miR-4753-3p, hsa-miR-636, hsa-miR-423-3p, hsa-miR-130a-3p, hsa-miR-4793-5p, hsa-miR-224-3p, hsa-miR-4534, hsa-miR-7152-3p, hsa-miR-3125, hsa-miR-497-3p, hsa-miR-4799-5p, hsa-miR-6753-5p, hsa-miR-425-3p, hsa-miR-3606-5p, hsa-miR-6852-5p, hsa-miR-99b-5p, hsa-miR-5093, hsa-let-7d-5p, hsa-miR-1237-3p, hsa-miR-4746-3p, hsa-miR-3158-5p, hsa-miR-18a-3p, hsa-miR-6748-5p, hsa-miR-4519, hsa-miR-3170,
hsa-miR-409-3p, hsa-miR-6831-3p, hsa-miR-125b-1-3p, hsa-miR-650, hsa-miR-4659b-3p, hsa-miR-3679-5p, hsa-miR-3132, hsa-miR-6513-5p, hsa-miR-6505-5p, hsa-miR-4328, hsa-miR-4772-3p, hsa-miR-20a-5p, hsa-miR-5583-3p, hsa-miR-3177-5p, hsa-miR-372-3p, hsa-miR-620, hsa-miR-5193, hsa-miR-3663-5p, hsa-miR-424-5p, hsa-miR-4261, hsa-miR-4632-5p, hsa-miR-4756-5p, hsa-miR-4491, hsa-miR-6846-3p, hsa-miR-1292-3p,
hsa-miR-125b-2-3p, hsa-miR-5196-5p, hsa-miR-7850-5p, hsa-miR-298, hsa-miR-3201, hsa-miR-518d-5p, hsa-miR-6881-3p, hsa-miR-3976, hsa-miR-4253, hsa-miR-3909, hsa-miR-877-3p, hsa-miR-125a-5p, hsa-miR-216b-3p, hsa-miR-1203, hsa-miR-124-3p, hsa-miR-6864-3p, hsa-miR-8072, hsa-miR-3692-3p, hsa-miR-4799-3p, hsa-miR-587, hsa-miR-6756-5p, hsa-miR-6879-5p, hsa-miR-4252, hsa-miR-449c-5p, hsa-miR-548p,
hsa-miR-196a-5p, hsa-miR-4450, hsa-miR-424-3p, hsa-miR-584-5p, hsa-miR-520a-5p, hsa-miR-7-1-3p, hsa-miR-449a, hsa-miR-4796-3p, hsa-miR-6813-3p, hsa-miR-548aj-3p, hsa-miR-590-5p, hsa-miR-32-3p, hsa-miR-5688, hsa-miR-4768-3p, hsa-miR-6768-5p, hsa-miR-145-5p, hsa-miR-1264, hsa-miR-2278, hsa-miR-6787-5p, hsa-miR-92a-1-5p, hsa-miR-664a-5p, hsa-miR-138-1-3p, hsa-miR-5189-3p, hsa-miR-6727-3p, hsa-miR-3122,
hsa-miR-30a-5p, hsa-miR-378a-5p, hsa-miR-6873-3p, hsa-miR-6836-5p, hsa-miR-510-5p, hsa-miR-181a-5p, hsa-miR-378a-3p, hsa-miR-377-5p, hsa-miR-337-5p, hsa-miR-548bb-3p, hsa-miR-208b-5p, hsa-miR-519e-3p, hsa-miR-3689b-3p, hsa-miR-1976, hsa-miR-4732-3p, hsa-miR-8081, hsa-miR-6722-3p, hsa-miR-4452, hsa-miR-6744-3p, hsa-miR-483-3p, hsa-miR-1236-3p, hsa-miR-106a-5p, hsa-miR-6817-3p, hsa-miR-324-5p, hsa-miR-17-5p,
hsa-miR-4739, hsa-miR-892b, hsa-miR-3622a-5p, hsa-miR-374a-3p, hsa-miR-149-5p, hsa-miR-3654, hsa-miR-4758-5p, hsa-miR-520b-3p, hsa-miR-519c-5p, hsa-miR-181d-5p, hsa-miR-6835-5p, hsa-miR-490-5p, hsa-miR-6792-3p, hsa-miR-6794-3p, hsa-miR-527, hsa-miR-3202, hsa-miR-455-5p, hsa-miR-5690, hsa-miR-6868-5p, hsa-miR-297, hsa-miR-1913, hsa-miR-216a-5p, hsa-miR-6888-5p, hsa-miR-1247-3p, hsa-miR-539-5p,
hsa-miR-548ak, hsa-miR-548as-5p, hsa-miR-939-3p, hsa-miR-6857-5p, hsa-miR-5011-5p, hsa-miR-454-3p, hsa-miR-582-3p, hsa-miR-590-3p, hsa-miR-197-3p, hsa-miR-33b-5p, hsa-miR-6781-5p, hsa-miR-3672, hsa-miR-371b-5p, hsa-miR-567, hsa-miR-6825-5p, hsa-miR-6760-3p, hsa-miR-3180-5p, hsa-miR-328-3p, hsa-miR-562, hsa-miR-4463, hsa-miR-4798-3p, hsa-miR-192-5p, hsa-miR-99a-5p, hsa-miR-3174, hsa-miR-6884-3p,
hsa-miR-1295b-3p, hsa-miR-613, hsa-miR-134-5p, hsa-miR-4726-3p, hsa-miR-4446-5p, hsa-miR-4434, hsa-miR-210-3p, hsa-miR-187-3p, hsa-miR-1243, hsa-miR-7-2-3p, hsa-miR-548bb-5p, hsa-miR-3689d, hsa-miR-4650-5p, hsa-miR-8066, hsa-miR-1229-3p, hsa-miR-6716-5p, hsa-miR-302b-3p, hsa-miR-7151-3p, hsa-miR-372-5p, hsa-miR-3655, hsa-miR-5589-5p, hsa-miR-6838-5p, hsa-miR-1468-3p, hsa-miR-609, hsa-miR-3680-5p,
hsa-miR-7152-5p, hsa-miR-6073, hsa-miR-579-3p, hsa-miR-548ae-3p, hsa-miR-151a-5p, hsa-miR-3150a-3p, hsa-miR-4644
